scurvy
Saccharomyces cerevisiae S288C, Alliance of Genome Resources disease annotations

A nutritional deficiency disease that is characterized by vitamin C (ascorbic acid) deficiency and has symptom fatigue, weakness, anemia, petechiae, corkscrew hair, gingivitis, and poor wound healing.

Identifier: DOID:13724
Synonyms: Hypoascorbemia; Scorbutus; scurvies
Parent terms: is a vascular hemostatic disease; is a Ascorbic Acid Deficiency
Evidence codes: IEA electronic annotation

Associated genes (1):
- ALO1 (D-arabinono-1,4-lactone oxidase): implicated via orthology, IEA based on Gulo (Rno)
